# negative regulation of cell proliferation (GO:0008285)

Organism: Caenorhabditis elegans
Source: WormEnrichr library Coexpression Predicted GO Biological Process 2018
Set type: genes predicted for the term from their co-expression with genes already linked to it

Genes (54):
- cpb-3 (Cytoplasmic polyadenylation element-binding protein 3)
- wee-1.3 (Membrane-associated tyrosine- and threonine-specific cdc2-inhibitory kinase wee-1.3)
- rnr-1 (Ribonucleoside-diphosphate reductase large subunit)
- zen-4 (Kinesin-like protein)
- rpa-2 (Replication protein A C-terminal domain-containing protein)
- gld-3 (Defective in germ line development protein 3)
- sun-1 (Sun domain-containing protein 1)
- pos-1 (RNA-binding protein pos-1)
- mcm-4 (DNA replication licensing factor mcm-4)
- fsn-1 (F-box/SPRY domain-containing protein 1)
- act-2 (Actin-2)
- tsp-12 (Tetraspanin-12)
- tdpt-1 (5'-tyrosyl-DNA phosphodiesterase)
- mei-1 (Meiotic spindle formation protein mei-1)
- mex-5 (Zinc finger protein mex-5)
- cdk-1 (Cyclin-dependent kinase 1)
- ced-2 (Cell death abnormality protein 2;SH3 domain-containing protein)
- rad-51 (DNA repair protein RAD51 homolog)
- cdc-25.1 (M-phase inducer phosphatase cdc-25.1)
- orc-5 (Origin recognition complex subunit 5 C-terminal domain-containing protein)
- mcm-7 (DNA replication licensing factor MCM7)
- cyb-1 (G2/mitotic-specific cyclin-B1)
- gpd-1 (Glyceraldehyde-3-phosphate dehydrogenase 1)
- htp-2 (HORMA domain-containing protein)
- F56F11.4 (AAA+ ATPase domain-containing protein)
- ran-1 (GTP-binding nuclear protein ran-1)
- ensa-1 (mRNA stability protein)
- plk-1 (Serine/threonine-protein kinase plk-1)
- spn-4 (RRM domain-containing protein)
- rfc-3 (Replication factor C subunit 3)
- cyb-2.2 (Cyclin N-terminal domain-containing protein)
- chk-1 (Serine/threonine-protein kinase chk-1)
- ergo-1 (Piwi domain-containing protein;Piwi-like protein ergo-1)
- bath-42 (BTB and MATH domain-containing protein 42)
- bub-3 (Mitotic checkpoint protein bub-3)
- lin-53 (putative histone-binding protein lin-53)
- meg-2 (Protein meg-2)
- fzy-1 (WD repeat-containing protein fzy-1)
- nasp-2 (Tetratricopeptide SHNi-TPR domain-containing protein)
- T19H12.2 (Acidic leucine-rich nuclear phosphoprotein 32-related protein 2)
- mex-6 (Zinc finger protein mex-6)
- mrg-1 (Mortality factor related protein 1)
- efl-1 (E2F/DP family winged-helix DNA-binding domain-containing protein)
- dscc-1 (Sister chromatid cohesion protein DCC1)
- lin-54 (CRC domain-containing protein;Protein lin-54)
- cyb-2.1 (G2/mitotic-specific cyclin-B)
- pcn-1 (Proliferating cell nuclear antigen)
- oma-2 (CCCH-type zinc finger protein oma-2)
- ari-1.4 (Ariadne domain-containing protein;RBR-type E3 ubiquitin transferase)
- rcor-1 (REST corepressor rcor-1)
- mcm-10 (Protein MCM10 homolog)
- air-1 (Aurora kinase)
- ung-1 (Uracil-DNA glycosylase)
- meg-1 (Protein meg-1)
